Organism: Danio rerio
Source: Gene Ontology annotations
Aspect: molecular function
Evidence codes: IBA biological aspect of ancestor

Genes annotated directly (1):
- pdcl3 (phosducin-like 3): enables, IBA

GO term: vascular endothelial growth factor receptor 2 binding
Binding to a vascular endothelial growth factor receptor 2.
Identifier: GO:0043184
Synonyms: Flk-1 binding; kinase domain region binding; VEGF receptor 2 binding; VEGFR 2 binding
Parent terms: is a vascular endothelial growth factor receptor binding
